Factor: NR2F1 (nuclear receptor subfamily 2 group F member 1) (part 4 of 4)
Species: Homo sapiens
Database: GTRD 20.06
Method: at least one ChIP-seq meta-cluster of the factor in the promoter, -1000 to +100 bp from the transcription start site

Bound genes, continued:
ENSG00000237601, MANEAL, RORA, ENSG00000186854, KRABD4, SNAP29, SSUH2, GRIFIN, SMIM15, SCO1, GNPTG, DDX28, DHX36, RAB4A-AS1, NT5C3B, AC099541.1, PPP2CA, LOC107986448, FAM86C1P, ZXDB, DSCAML1, PHLDB3, PRKCZ-DT, ZNF222, CSTF3,
AC090952.2, GREB1L-DT, PROX1, EDDM3B, CA4, FAM78A, SNRNP35, ZNF687-AS1, AL450469.1, CHST1, BLVRB, AL137802.2, CEACAM19, ENSG00000169093, MRRF, AC011676.4, SAP18, ENSG00000178636, NR1D2, COL9A3, ENSG00000226580, AKT2, REEP3, YAE1, SGF29,
LRRD1, LRRC51, MAP2K2, BCL9L, NQO1-DT, ZNF337, RSPO2, ENSG00000267385, IL7, SFXN1, SPAG4, AHSG, DDIT4-AS1, SORT1, MAP2K5, FABP5P5, ATP6V1E2, PHF10, THAP6, MPHOSPH9, THOC3, TOMM20L, PLEKHF1, MKRN1, FRK,
LRRC37A5P, LRRC37A16P, RNF139-DT, SNRPN, DEAF1, AC005972.3, ENSG00000267797, AC136618.1, GMPR, RPS27A, ENSG00000251516, LMNTD2, OBSCN, CYTIP, LOC124900460, CSNK1G3, PARP14, AGFG2, ENSG00000248235, GK, ATP2A3, MMEL1, DCP2, PRSS3P1, PLXNB3,
MED14, JPX, EEF1A1P23, APTR, ABCA5, AC004771.3, RNF216, LINC02548, UBE2Q2P13, AP001412.1, MYO1G, SLC27A3, LHX8, SRPRA, TMEM186, ENSG00000226301, PRMT3, CASTOR3P, KIF16B, RXYLT1, CLMN, B3GALT6, ENSG00000224550, HAGHL, POU6F2,
ETS1-AS1, FAR1, BRD4, HPX, AL117348.1, RB1, SELENOP, SETX, JMJD8, AC112219.2, H4C8, INO80B, PRICKLE2, ZNF674-AS1, MOCS2-DT, CAVIN3, DUSP4, CCDC125, SNRNP200, ANXA2, TECR, TULP3, CLDN12, KCNK12, ACSF2,
RNU6-710P, LOC102724159, MRAS, ENSG00000236168, AC120498.9, PRR5, ALDH7A1, SNAI3-AS1, ENSG00000247317, RAPGEF6, ENSG00000205794, S1PR4, SCGN, MYH14, MTX1, AC008667.3, ENSG00000259863, PECR, ZNF469, GABPA, RNF4, SPG21, TBC1D5, PNKD, AC092811.1,
CCNB3, ENSG00000276141, ENSG00000103472, GRHL3, CATSPERB, ENSG00000259316, CCT4, ZBTB34, PCID2, AC019349.1, PHF12, CNNM2, LOC105371401, LOC100288637, ARGLU1, CORO2A, TCERG1P2, LHX2, ENSG00000271443, RSRC1, ENSG00000279650, MYO15B, MIX23, KCTD16, ITGB1,
ENSG00000261884, KRABD3, CPPED1, RIC1, TERLR1, GATAD2B, LOC105377543, RNU6-230P, ZFP2, ZNF205, GALNT14, DENND3-AS1, ACBD7, ENSG00000261226, VTN, AL445190.1, BAIAP3, RND1, BMP2K-DT, SPAG17, NCOA5, KLK4, RBMX2, ARHGEF1, LOC100631243,
RANGAP1, BBOX1, ABHD17B, BMF, RPPH1, ENSG00000251317, CGB1, SMARCAD1, KIAA0513, PRCP, TRIP4, PGGHG, TP53INP2, NEK2, MFAP4, DYNLT4, PARK7, TRG-AS1, ENSG00000236318, AC091179.1, COQ6, CNN1, SNX29P2, COX4I1, ERF,
EEF2KMT, PPP1R13L, ZNF319, SMCHD1, CHCHD4, PSMA5, SNRNP25, ZNF674, TAF4, MOB3C, G2E3-AS1, INPP5F, AL157813.1, SCOC, FBXO34-AS1, ATP8A1, LMF2, MRPS11, ENSG00000252192, CBX3P2, LOC105373888, TNS2-AS1, CSK, PIP4K2B, ENSG00000255508,
APOBEC3H, PRMT9, BAG1, CAPN2, SLC35B2, LINC01089, MAP1LC3B2, PGBD5, FCGRT, STEAP3, AP005329.3, PKN1, FSD1L, H6PD, SSTR5, RPL34, EXOC2, HSD52, ZNF280A, CTDSP1, SOX8, TBX6, CYP8B1, LINC03100, ENSG00000258082,
RNA5SP124, ABCD4, AC079171.1, ZNF225, DRAM2, AC005779.1, ENSG00000272195, MAN1C1, ARG2, LRRC8B, RCN1, DLX4, EAF2, SPINT1-AS1, TRAJ12, FBP1, LINC01145, CCNJL, AL136295.2, WEE2-AS1, SMIM24, PEX16, LOC107987282, SLC12A2-DT, PDS5B,
BOD1L1, MIR5194, ENSG00000272721, RN7SL635P, TBX18, ZFP69, ENSG00000267280, ENSG00000260584, UBE2J1, AC078880.4, CALHM1, FERMT1, ENSG00000276470, TPR, SLC1A1, AL161937.1, TSEN54, MROH6, NKAIN1, DICER1-AS1, FAM3B, KPNA7, CRELD2, LINC01605, LOC105376944,
SETD1B, AC131210.1, DPH6-DT, UBL5, ITPR2, CCNI2, CTTN, ADGRE5, ENSG00000259319, GNPNAT1, STAG1-DT, AC008738.2, RPS6P16, ENSG00000261864, ENO1, ARFIP1, RPH3AL, FOXO3, ELOBP4, ENSG00000264435, LOC124900339, COA5, ENSG00000249740, MIR4638, AKAP9,
AC111149.2, ARFGAP2, ENSG00000213946, CFB, CNTNAP2, ENSG00000275942, ZKSCAN8, CDC73, KEAP1, MARK4, SACS, ASF1A, PRR14L, SDHAF3, ENSG00000279074, DTNB, CDIPTOSP, AL031186.1, WAPL-DT, DPF3, UBXN8, AL139420.2, GTPBP4, AC233992.3, COMT,
LOC105373411, MAP2K4, TMEM54, TSHZ3, MBD4, ERCC5, ENSG00000279409, AC026471.4, ARID1A, MGAT5, ZNF557, TDH, WDR37, ABHD12, TBX3, ENSG00000233672, CCDC117, PDE4A, FDXR, HSPA4L, ACADS, TMSB4XP4, MIR4258, TSLIG2, LIMS1,
STXBP5, SRI, AC084018.2, STOX1, TMT1A, ARPC4, C11orf21, ENSG00000277748, MORF4L2, LTV1, FBXL8, EML3, ABLIM2, ENSG00000232167, FLRT1, SSR4, ZDHHC18, RBM23, ZNF606-AS1, YEATS2, RTL6, SLC4A4, HOMER3, BLTP3B-DT, THPO,
PPA1, ENSG00000214265, ENSG00000167807, ZNF561, AC010997.3, ENSG00000279126, BMS1, FAAP24, ARSG, CCDC6, ATP6V0E1P4, AC011450.1, AC116036.2, NDUFA3, IL15RA, FAM167A-AS1, CAPN15, GALNT11, ZBTB25, AC009093.2, BLMH, ENSG00000226604, RPL36A, SLC20A2, YJU2B,
PPM1K-DT, RTL8C, LINC01629, ERVW-1, C7orf33, TMEM72-AS1, SERBP1, PTDSS1, AC108488.1, ENSG00000279781, RAB40C, BPHL, LOC388282, ENSG00000226212, ENSG00000229927, LYPLA2, PHETA1, GDPGP1, AC009061.1, CAMTA1, TJP2, AC107074.1, RPS8, UCN2, HKDC1,
LIN7B, RMI2, CERS5, ENSG00000239524, CCDC28B, ZNF814, NLRP6, AC009097.4, PIWIL1, WASF1, NIPSNAP2, TK1, RRP9, FGF14-AS2, CIDEB, CEACAM7, MPIG6B, COIL, ATF4, OSBPL11, ENSG00000257221, PTPRO, CYFIP2, CADM4, AC015849.2,
AC023347.1, CCRL2, MCM5, TRMT61B, B4GALT2, CHD5, ARHGAP26, PDP2, PLK3, RPS27P30, SLC26A4, PPP1R16B, ENSG00000255872, PSEN2, INTS5, PLAU, ZNF200, UPB1, UNC5A, PRR12, OXSR1, VAV1, ENSG00000186047, DYRK4, ARL14EP,
VWA8-AS1, KIF1B, IQSEC3P3, ZNF511, VASH2, DCAKD, MPZ, PPIL3, ZNF420, TOR4A, LRMDA, AL590133.1, AC009560.1, AL031123.2, DGCR2, MAP2K7, ABCA17P, U8, RPL7P19, USP45, ALKBH3, AC004832.4, TLK2, CELF6, CAST,
RPL35A, CLMP, RAB11FIP3, OTUB2, IL12RB1, AL355483.1, AC093627.3, MPDU1, SHTN1, ENSG00000232098, ENSG00000271200, AC104411.1, TCOF1, PLEKHM3, ENSG00000279673, LIN28B, RBP1, LOH12CR2, FRMD4B, LAMTOR5-AS1, AC073655.1, NDUFC1, LOC646548, PIK3IP1, ZNF320,
FGFR2, TMEM14B, ENSG00000253257, MRPL42P6, RBM18, FTSJ3, PBRM1, NYX, HTATSF1, LINC00479, KIFAP3, RDH13, GGT6, AC254629.1, ENSG00000263862, WRAP53, E2F1, AHSA2P, ENSG00000281855, ENSG00000235955, ACADM, TAB1, ZSCAN32, ENSG00000262099, IRF2-DT,
TBC1D22A, PRMT2, ENSG00000278953, STMP1, NSG2, KRT42P, CFAP61, CSF3R, AC008083.3, PLCXD1, ENSG00000251363, OSBPL10, HACE1, ENSG00000215838, GOSR1, ZC3H15, CARMIL2, STAG3L1, HLA-B, AC120024.1, AC005519.1, ENSG00000232022, AC020891.2, AC093677.2, SEC24A,
ENSG00000261574, ARID5B, SNED1, RNU6-1095P, BAALC, ENSG00000230952, PICALM, TMEM106B, ENSG00000255400, ENSG00000233352, SFTA2, CXCL16, SIGLECL1, ZDHHC13, KAT6A, BOD1, RIN2, SAXO4, ENSG00000227706, CISD3, SENP5, RDX, MCRIP1, CLTA, LMAN1,
AC015468.3, ARHGAP4, SLC26A11, MIEF1, PTGR3, LMO4, CRAT, CDS2, TRGC2, AC074050.2, MRPL58, FAM227B, MEX3C, ENSG00000277072, MIR6781, EXT1, TIMCC, LINC02709, BEND6, PPP3CA-DT, PKD1, GGACT, SOCS1, LOC124906712, ODAD1,
MIR4733HG, LINC00937, KLHL2, C4orf33, AC027682.4, COP1, WWP1-AS1, AC124276.1, PLVAP, ENSG00000256969, TBCCD1, MBLAC1, KLC4, GLI1, PMPCB, PRELID2, AC026780.2, HIC2, LOC124904671, ENSG00000253364, HBZP1, ZNF221, HEXIM2, RBFADN, ZMYM4,
GPR108, ALS2CL, THBS1, CENPBD1P, TTC39B, ENSG00000230121, SMG1P3, BOLA3, ENSG00000228323, CKAP5, APRT, TMEM107, LOC124904522, POLR3A, COG5, ITCH, MIR638, WDSUB1, KCTD3, ENSG00000277602, ZNG1E, RN7SL592P, CHP1, LINC01970, PER2,
RPL26P4, ENSG00000270761, HMCES, METTL25B, AL645608.2, CUL3, TANAR, HSD17B11, GSDMB, NUAK2, ENSG00000282682, KCNN4, SACK1C, ENSG00000174403, AC116025.2, RNF38, UNC80, FBXL6, ACVRL1, L3MBTL1, MAPK8IP3, MAML3, MIR1250, SIGLEC14, MAFG,
TYMP, CARMIL1, ZSWIM1, ENSG00000267591, ENSG00000236008, RAB18, ENSG00000283563, HEG1, SAP130, TRMT2A, ENSG00000233547, RN7SL403P, TMBIM1, SRSF5, ENSG00000227589, CAP1, EVL, INTS11, LACTB2-AS1, BUD13, WWP1, ENSG00000279268, DCAF7, CCDC24, CYTH1,
PRELID3B, TENT5B, SLC25A25, ATXN7L1, ENSG00000253666, HIF1A-AS3, OXCT1, ENSG00000276991, DNASE1, ENSG00000216560, AL442128.2, SLC25A29, CLDND2, AC008507.2, DYNC1I1, RSAD2, ENSG00000253603, RNPS1, TEX2, CASD1, CIITA, OSER1, CACNA1E, ENSG00000272741, INHBC,
AL109811.4, DIAPH1, LINC01149, LIFR-AS1, ENSG00000251685, ZNF354A, RNVU1-34, NLRC4, MYRF, STX1B, CEBPZ, SAFB2, ZNF343, C11orf65, SNRPA1, RTF2, UBXN11, ENSG00000227925, PHYH, SAPCD2, IPO11, MRM1, SLIRP, RN7SL356P, CIDECP1,
FRAT2, FAABTP, MIEF2, CANX, ENSG00000226441, SF1, ITGA2B, CANT1, TRIP10, KIRREL2, VAV2, CACNA1D, CPS1, NDUFAF7, TCEA2, DENND11, SNRPF-DT, COX10-DT, MIR4472-2, SNORA24, P2RY6, ENSG00000279259, FAM20A, EFCAB7, NPIPB2,
SLC35F2, CREBZF, RN7SL337P, MIR551A, DUS2, ENSG00000257065, FREM1, NCOA4, LOC101927143, FANCA, PHACTR4, LINC01029, GLB1L, AL031848.1, CZIB, CCR1, ZNRF1, ACKR2, AL513327.3, ENSG00000280053, LINC00336, IGFL2, SDR39U1, UBA6-DT, HCG9,
ZNF700, RILP, MIR1207, CLASP1, NRBP2, ZNF511-PRAP1, ENSG00000227959, FOXP4, SVEP1, SEPTIN9, RN7SL644P, ATP13A1, PIK3CA, GYG2, MATN1, MTRF1L, NFIC, SNX7, CXXC4-AS1, EDEM1, ENSG00000279886, ODF2, MIR3945HG, RAB26, ZNF415,
DUSP13B, CWC27, EIF3G, ACSS1, CCNT1, SPIN2A, SPACA5, RBIS, TRAPPC2L, ENSG00000272438, SNHG32, IL13RA1, ERBB3, LOC100421259, NPPB, OTUD7B, MRPS31, TATDN1, NDC1, STMN3, AOX1, RPL5P16, PLBD2, AC006115.1, ENSG00000258887,
WDR86, PANK3, MRPS18A, MBTPS1, CDKN2C, CLTCL1, TAF2, PALB2, HSPA1L, TMEM163, MYO10, ENSG00000267852, MFSD8, KIF18A, FRG1, CD9, RNASE1, LINC01285, AC138207.4, MYL12A, RPL35, RAD54L, MIR4486, SHBG, AC010163.1,
PCBP1, PRKDC, LRRC61, AC100835.1, NFATC4, Z99572.1, APOC1, C9orf85, SRCAP-AS1, ENSG00000282988, INHBE, AL133355.1, SSR4P1, ENSG00000257287, TRIM44, SLC12A6, ABCA7, ENSG00000261353, EFCAB6-DT, RNF135, CD164, PEX14, NCKAP5L, COPS2, KCNH4,
VPS26C, ENSG00000265888, KIFC1, WDR33, SPRY1, DTWD1, PCARE, AC004817.3, ATP5MF-PTCD1, RPL7AP8, RIPOR3, ENSG00000243243, CHKA, PACS1, TPPP, SPON2, AC009269.5, KCTD7, PRRC2C, ORMDL3, COX7A2, SNORD104, AL022313.4, ZNF354B, TRMT61A,
MYL12-AS1, SPATA4, ALDH9A1, F12, LINC01502, LINC02593, LCLAT1, TMEM214, GRAMD1A, TKT, AC084855.1, SRCAP, SPATS2L, ZC2HC1C, ENSG00000271949, DPYSL3, MAD1L1, CAND1, ALG12, NUBP1, AP1S2, RRAD, AMPD3, ECI1, MRPL46,
PDPK1, PEX19, WWOX-AS2, IRAG1-AS1, MAP3K8, TBX4, AC005546.1, TRIM6-TRIM34, DCTN4, PARD3B, ENSG00000258665, EIF2S2, ENSG00000213999, HEXA, USP25, CRYBB2P1, ENSG00000215440, MARCHF6-DT, WIZ, ENSG00000277108, ZNF594, THADA, ZNF441, RASGRP1, ECHDC1,
ITGB8, C11orf71, BNC2, CFAP91, PTK6, UTRN, AC092720.1, AKAP14, SKIC2, JARID2, ZNF461, EMID1, SLC46A1, ENSG00000270024, EHMT1, CCL24, ENSG00000271779, ENSG00000236751, HNF1A, INPPL1, CR559946.1, ENSG00000276087, STX18-AS1, SRSF9, AC106873.1,
SLC25A16, RPSAP65, PLCD1, ENSG00000254755, AC079834.2, ATP9B, ENSG00000280211, ERGIC1, R3HCC1L, ENSG00000273272, TMTC1, CBFA2T2, MIR548K, ALG5, SLC25A20, AP000721.2, AP2B1, HEY2-AS1, RNU6-666P, PARP6, AC026191.1, LAMC3, CLEC17A, PIGB, ACACB,
RSPH3, FBXL18, ACSM3, NCBP3, RELA, ENSG00000257489, GREB1L, RBP5, ENSG00000144455, PPIA, ULK3, CAPRIN2, GALNT7-DT, NYAP1, YWHAG, TBC1D8, MIR4999, UGGT1, SCRN2, AC015722.1, ENSG00000272524, ENSG00000258251, ANKLE2, ENSG00000254333, CFAP53,
FBXO21, AC137590.2, SLC12A4, OTX1, AC103724.3, IL1RN, CAPN1-AS1, THRA, SGPL1, CDC6, GAS1RR, RPLP2, NOA1, BIRC6, COQ7-DT, KLLN, GGT5, CSRNP1, WASHC5, MANF, APOBEC3B, PHF14, CYP4F3, CHMP1A, AC087362.1,
SHPRH, MRPL20, FBLN5, C6orf136, MPPED2, ST13, MFSD2B, SNORD60, SUCLG1, USP9X, ENSG00000235645, ARL4A, PHYHD1, FBF1, AL008718.2, KCNC1, TTC23L-AS1, RALBP1, TMCO6, CHORDC1, EHF, AC022762.1, DACT3, AC135048.3, KDM6A,
IRAK2, AL161891.1, NR2F6, ADRM1, CFAP69, MYG1, RNU6-140P, NID1, IRF9, CCDC146, BPI, MIOS, KCNB2, MICAL3, ENSG00000258658, TMEM170A, AC093072.1, VIPAS39, LOC105370185, SLC25A12, SLC25A43, SIKE1, PLA2G4C, TPH2, DECR2,
AUTS2, ENSG00000256385, BORCS8, SMG7, ZFAND2A, CEP89, LOC124900275, ENSG00000256164, GATA3, SCN9A, STAT5B, AC010336.2, AP005264.4, SLC17A7, ENSG00000235151, TGOLN2, ZCCHC2, MEGF11, ENSG00000246250, LOC105369167, NOL12, MIR22HG, ZCCHC7, FXN, ENSG00000186493,
CHD1, RGL2, ENSG00000188002, SPPL3, JPH2, ENSG00000228274, MMP24OS, LGMN, CLDN14, VAMP7, WDR86-AS1, ENSG00000270753, AKAP10, PINK1, MROH7-TTC4, CCNI, COMMD3-BMI1, ESRRA, FOXK1, YWHAEP7, SPTBN4, TSPAN11, TNFRSF10A-DT, AP3S2, AC005332.4,
AAAS, RASL12, AC002091.1, EBF2, AC092673.1, IQCH, ENSG00000283554, C16orf95, CHIC2, SNORD118, LOC124909376, TLE2, DNLZ, LOC124900430, ENSG00000279212, RNU6-914P, ECI2, LOC124900372, NSUN5P1, IL5, PIGO-AS1, RECQL4, LOC105370645, CTU2, NODAL,
ZC3H12A, ALPK2, PTCD1, APOBEC3C, SULF2, OCEL1, AC026726.1, ENSG00000263809, LOC105376314, PHF19, ARAP3, ENSG00000278144, TBC1D10C, REEP2, PLEKHA8, AP3D1, ENSG00000229862, NT5DC3, WWTR1-AS1, LIF-AS2, SRP14-DT, OCIAD1, PKIA, PIM2, MISP3,
RNGTT, MRPL57, SPTB, TPI1, BTN2A3P, RPL17P2, AL358933.1, ARL6IP6, GTF2E1, FBXO24, ABCC2, LINC02798, ALG14, STK11, FAM81A, LSM5, SLC9A5, ACBD3, PAQR3, ARHGDIB, ENSG00000280734, ENSG00000257302, TGFBI, AL157371.1, TMEM9,
GOSR2, NFKBIZ, ENSG00000254780, PPP1R15A, LARP1, ENSG00000256155, AC010336.1, ZNF174, VILL, RBBP6, DHCR7-DT, PHC1, SPIB, HDAC5, LINC00160, CDK3, ZDHHC1, MIR149, ESD, AL136369.2, CYRIB, CYP4F2, RPL23AP77, CHST11, SNCG,
ZNF182, CCND3, SMIM30, WDR17, ENSG00000253120, AL392172.1, NUDC, NAPA, ENSG00000231711, ARHGEF16, TFRC, SMG1P1, NAMPT, MCTS1, MIR17HG, AC092953.2, TACR1-AS1, COMMD7, AC013394.1, TRIM3, CDC42BPG, ENSG00000256982, TXN2, ABCA10, LOC124900375,
GFAP, TM9SF1, MAP3K3, ALG10, ATP6V0C, IL23A, ENSG00000273049, LPCAT3, SLC25A23, PLD3, UBE2V1, ADAMTS7, PSTK, INPP4A, PRADC1, CHCT1, ENSG00000279584, ENSG00000263369, SIRT2, TRAK1, FAM13A, TRAPPC1, COX6CP7, ENSG00000269580, ENSG00000236456,
LMBR1, ENSG00000260923, FLYWCH1, BRICD5, ENSG00000141979, UTP15, TTF2, HPS5, MAP4K3, TERF2, TNIP2, SLCO4A1-AS1, RTN2, ENSG00000259513, UQCC1, IFFO2, NME1-NME2, RPL36P10, RABL3, SHLD2P1, DOCK10, CAMSAP1, PCBP1-AS1, KCTD1, AC008572.1,
P2RX5, ALOX5, STC2, AL731577.1, RPL30P12, ENSG00000272523, ECHDC3, USP22, ENSG00000235861, NDUFB4P2, MIR3617, APBB1, LRRC75B, ZNF439, BTBD3, TBCA, CPN2, ITGB2, BCL2, BCAN-AS2, NPEPPSP1, SMARCE1, CAMKK1, LYRM4, KBTBD3,
EXOC4, SUPT20H, CDK15, NUBP2, PPM1K, TGFB1I1, TJP1, IBTK, ENSG00000251552, EME2, ENSG00000269181, KYAT1, ADGRG6, LRRTM4, CROCCP2, ENSG00000225640, SH3BP5, PEX3, STK38L, ENSG00000250061, OR2F1, SPNS3, ATXN7, LINC01332, DLG5,
ERO1B, REEP6, RAPGEF5, MTCO3P47, GFOD3P, MMRN2, AP003555.2, FBXL12, EFNA5, LYNX1, AC007993.2, IL16, AC136469.1, NR2C1, PPP1R13B, ENSG00000170919, ENSG00000232504, ARRDC2, ENSG00000229365, SLC52A2, MIR1249, IFT122, IFNG-AS1, RPS16, MIIP,
BSG, ENSG00000111850, AC005972.1, IL2RB, EOLA2, ZNF408, SNRPE, LINC00958, OXER1, KCNIP3, ENSG00000235062, TRAM1, ALAD, COX6A1, CMIP, NAXE, ZNF792, USP20, GUSB, ENSG00000270269, SLC7A8, TSSK3, EXOC3L1, UQCC5, JAK1,
SMYD3, SLC28A1, EPC1, XPNPEP3, LINC01770, JADE1, ENSG00000234168, RUFY1, HINT3, ENSG00000228903, KDM3B, SLC51B, UBXN10, HDAC6, LOC400627, LINC02826, LIX1L-AS1, MARCHF7, ENSG00000254842, ETS2, KLF3, OPLAH, LOX, SNORA50C, SLC37A2,
MAN2C1, FTCD, ACP1, NIPSNAP3A, MGAT1, ADAMTS6, PDE2A-AS1, ENSG00000280308, Z99774.1, APPL1, SSR1, MPP2, MRPS16, RC3H1-DT, ENSG00000258529, RPL32P18, AC051619.6, ENSG00000268784, LOC100130357, PRRT1, XRCC1, ZNRF3, NCAPH2, PRKAR1A, RPS19,
TASOR2, PTPRVP, NOLC1, SEM1, ADGRA2, FBXW5, CATSPERZ, IFT56, ENSG00000238085, SF3B6, AC027279.2, SNTB2, LOC729732, PLCH2, BLOC1S5-TXNDC5, SNORD51, ENSG00000163602, RBM26, ENSG00000243193, SOCS2, FANCL, SRXN1, CD63, IFFO1, MS4A1,
FEM1B, RNMT, ENSG00000230438, AC245519.2, N4BP1, RBBP5, QDPR, ENSG00000267335, TADA3, ENSG00000225329, ABHD8, MMP9, WNT2B, UGP2, ASAP2, HSPBAP1, CHD2, MAGOH-DT, SMAGP, LYLDT1, ZNF875, GRSF1, YTHDF2, ANO8, CDK2,
LINC00485, PLCG1-AS1, SLC27A1, ATG10, MAP3K9, LINC03021, AC009087.1, TMEM11, DHX32, AC009292.2, ENSG00000230832, PRIM1, RNA5SP221, EFHC1, SIGLEC7, CCDC171, CFAP20DC, CACNB2, PREP, AC136475.5, ICMT-DT, ENSG00000283515, TESK1, ENSG00000278498, PDE8A,
AC008738.5, SSTR5-AS1, EGFR-AS1, CLN3, ENSG00000268434, ENSG00000280057, ARMH3, CLPX, CASKIN1, AC011462.2, ENSG00000261595, HMOX1, ENSG00000235361, TTLL10, LARP4, STAG2, NMRAL1, ALG13, ENSG00000268938, SMPDL3A, ATP6V0B, AL161668.4, PFDN1, IQCE, ZNF217,
LINC02872, SP110, HSDL1, EPCAM, PRDX6-AS1, ENSG00000249590, ENSG00000236062, CT62, ENSG00000229947, FAM149DP, ZNF568, GNB1, ENSG00000281501, FBXO46, SAGE1, MAT2B, STEAP2, RFXANK, MAML1, MIR9-3HG, GPATCH8, AC090589.2, H2BC12, HECTD4, MATCAP1,
AHI1, LITATS1, SRGAP2, ODC1, HNRNPD, CROCCP3, TOMM20, AC007780.1, ARSF, CAMLG, SLC1A7, CDH11, LOC105375224, TCEAL3, ESYT3, BFSP2, DYNC2I1, MRPS17, ELOVL1, NECAB3, EMSY-DT, TIMP1, UBE2V2, LINC02476, EIF2S1,
ENSG00000226200, ENSG00000234773, AL031587.4, SMYD2, ENSG00000267022, PADI1, MIR6853, CAT, MIR641, CLTB, OSBP2, U62631.1, LINC01091, TMEM181, RHPN1, NORAD, HEXD, AGPS, LIMS2, RNA5SP283, ENSG00000219702, RNF213, AC004702.1, PRKCH, RNF168,
ENSG00000217801, EIF6, RAF1, PBLD, IRAK1, ERCC6L2, LRRC59, FLJ33534, ENSG00000259370, TMEM165, TSPAN10, MBOAT2, PPT1, ITIH2, ENSG00000278862, ENSG00000227755, AL121655.1, ARAF, PLEKHA6, ETV6, MID1IP1, AC117394.2, KCTD19, ZBTB17, TTC36-AS1,
ICAM4, SORBS1, MEX3D, ATP2B1-AS1, HRG, AC005901.1, PRPF38B, LINC02577, UBASH3A, ATP6V1C2, TBC1D8-AS1, SNX3, IFNAR1, COX6C, GFPT1, EIF2B4, RGS19, SUSD6, SSC5D, HDAC4-AS1, ANO7, SETD4, ENSG00000263219, AC144450.1, SMIM35,
INTS12, PGAP1, CYP27A1, ENSG00000125514, PRKCQ, PIP5K1B, TMC5-AS1, IFI44L, CSF2RA, AC074044.1, TRIP13, ATP5MC3, RAPGEF4-AS1, URB1, PRICKLE3, MIR3681HG, RFX3, LINC00668, NXPH4, RNU6-1284P, ENSG00000232298, SCTR, SETDB1, ENSG00000267322, FGG,
ENSG00000233937, snoZ196, ENSG00000267552, TMEM269, LOC107984948, ENSG00000254192, FBXL17, WNT10A, PCNX3, MEGF10, MAPKAPK5, SLC22A7, MLF2, ODR4, CASC11, UBE2J2, ACAA2, PPP1CC, PLXNC1, ENSG00000254140, LAMA3, STK3, LINC02777, ENSG00000232947, TBX10,
ZNF541, NR2C2, AC011815.1, TASOR, SLC2A6, SYF2, ANKRD42, ENSG00000233387, DENND5A, GOLGA6L7, MYL5, DEF8, HES4, ADCY3, ENSG00000226989, PCM1, MAPRE2, CSTF3-DT, ENSG00000271335, PLEKHG4, RESF1, DAGLB, UBA6, ATAD1, TNFRSF13C,
RARG, ZNF22-AS1, PLGRKT, AL008635.1, ENSG00000252139, TMOD1, TCP11L2, ENSG00000279744, MCUB, EIF2AK1, TSEN34, LNCMB1, ENSG00000272693, CFAP418-AS1, AC008750.5, ZNF3, YWHAB, GABRB2, ADAM30, AC013726.1, ZCCHC24, RLN3, ISYNA1, NCBP2, RPS26,
YIPF5, Metazoa_SRP, SLC25A30, LOC100420254, CARMIL3, LINC02247, RIN3, ARHGAP11B-DT, AL354892.2, HAAO, TRNT1, PAH, AC090229.1, MAGEA4, CDH15, ENSG00000267340, ENSG00000228917, MIR3667, ENSG00000224063, ENSG00000268173, ENSG00000255966, RPL37, SRC, MPHOSPH8, MSI2,
SLC41A2, ENSG00000064489, REXO1, XAF1, CNOT10, MPZL1, FLACC1, TANK, ENSG00000259784, METTL1, METTL15, LPCAT4, ZNF280D, ENSG00000278050, ENSG00000279428, HSPB8, AC087521.3, ABHD14A-ACY1, MCM3AP-AS1, NAGPA, TMEM143, DNAL1, TBC1D9-AS1, MIR4512, DNAJC25-GNG10,
LOC124902453, TYW2, ENSG00000260729, FRG1HP, RCOR3, EPHA1, SCP2, GIHCG, FIGNL2-DT, SLC75A1, CIBAR1-DT, ENSG00000250900, CCDC77, TNFRSF1B, SYT8, AP4B1, LINC01411, PSME3IP1, HYAL1, RN7SKP253, ENSG00000226220, PPARD, SPRY2, MARCHF6, KALRN,
KARS1, RTEL1-TNFRSF6B, PLEKHA2, JAGN1, SEC14L1, CMTR1, ANTXRL, MICAL2, ENSG00000228624, PAQR8, INTS14, ZNFX1, LOC101929566, PRPS2, GUCY1B1, GAS5, SNUPN, ENSG00000228709, ENSG00000270330, LINC01126, NRCAM, SLC23A2, BRD10, POLR1C, LOC101927896,
STAG3L3, SYNPO2L-AS1, DNER, PRR5-ARHGAP8, SCIN, EIF2S3, ENSG00000280304, CIC, AL356310.1, ING1, TRAM2, FBXO9, MYOCOS, CCDC106, POLR1B, SNAP91, EIF1B, EML2, TNPO1, ARFGEF1-DT, FNDC11, AC022154.1, NDOR1, DHRS7B, L1CAM,
EP400P1, SMAD7, AC107072.1, ZFYVE21, TRIB1, MAD2L1BP, CRKL, ACADVL, BCL9, ARHGEF7-AS2, MIR6071, EEIG1, CHKB, CDPF1, ZNF133, ZNF862, SEPHS1, TM9SF3, ENSG00000256632, ZNF385A, MIR548H2, PACSIN1, MDH1B, RPS2P46, ENSG00000267396,
FNDC5, ZNF843, AC005540.1, RBKS, WASH2P, BCL2L13, ENSG00000234663, C6orf62, INTS9, ANGPT1, CTNNBIP1-AS1, NPHP3-AS1, MATCAP2, NAA38, NUMA1, ENSG00000228683, GINS1, MANEA-DT, AL160006.1, ENSG00000259409, ENSG00000178882, SCNN1D, EFCAB5, ACOT13, LOC105378209,
ENSG00000234678, ZNF446, FST, HOXB9, STAM-DT, CFAP97, MIR3125, NDUFA7, KANSL3, RN7SL121P, USP28, ZFAND3, RNU6-652P, PAM16, SEMA3E, GHDC, ENSG00000280423, ENSG00000213856, RPTOR, GRM2, LOC107985532, ASPSCR1, NAALADL1, ARFGEF2, LGALSL,
SLAIN2, GRIA2, LRRFIP2, AP000769.2, LINC01779, CHD3, ENSG00000276784, SLC16A3, SLC2A8, SULT1D1P2, ZNF581, NCOA1, PALLD, CRLF2, FDXACB1, GFI1B, PHF23, AC011479.3, ENSG00000260233, LINC01531, RNF146, PSMC3IP, KLK1, RNF20, PI4KA,
ENSG00000269026, ENSG00000243501, LNPEP, DKK3, RFC5, RNASET2, RN7SL1, ANKRD46, ZNF316, STX17, NIFK-AS1, PCIF1, SSBP4, ENSG00000228823, SEZ6L2, TPD52, SEZ6, RNA5SP396, AP003059.2, AIG1, SQLE-DT, AL160035.1, GBP5, CYC1, USP8,
ENSG00000278665, LOC101927993, DBH, PAPOLA, RNASEH1, LINC02971, DNAJB6, CA5BP1, ENSG00000271853, DPH7, GARNL3, GPHN, RNU6-304P, ENSG00000130703, TRIM23, SLC25A11, CORO1C, SCNN1A, UBE2Z, NOTCH4, RFK, INO80B-WBP1, ENSG00000272657, ACBD5, LINC02987,
FAM107B, UTS2R, TMPO-AS1, AC103952.1, SLC25A5-AS1, RNA5SP477, SLC30A6, TTC19, TICAM1, USPL1, ENSG00000238123, CDK4, LRRC9, ENSG00000245768, SLC16A8, KCTD18, AP005482.2, N4BP3, SLC7A6, DMXL2, STOML1, ENSG00000279306, PRANCR, AL356488.2, STAT1,
BCAP31, ENSG00000227352, ICAM4-AS1, FAH, TOLLIP, WFDC1, RN7SL524P, SMIM26, FBN1, CDK5RAP2, AC022146.2, CPT1C, APOBEC3F, ZNF8-DT, ENSG00000224043, CALM2, RN7SK, SNURF, CD70, ZNF639, PSMC3P1, CLCN6, P4HA1, MRPL41, AL592114.3,
NFE2L1, TSLP, ENSG00000228420, CCDC192, GPBP1, AC017100.1, TRH, ENSG00000258957, ELK3, ZNF271P, CNTROB, MYO3A, HSF2, AL138966.2, PFN1, ZNF518B, ZSCAN12, ABCC3, MIR4672, RNU7-70P, NRXN2, MIR6504, GRPEL1, OXT, RBPMS2,
INTS10, RNU6-874P, ENSG00000243403, GLUD1, CDC40, DTD1, LOC100996437, ENSG00000258086, DNAJC2, WDR83, GRINA, RANBP2, MIGA2, SMG1P5, FBXO48, HTRA2, PTPN6, GCNT1, RRBP1, ENSG00000232874, WNT2, UGT2B10, GCC2-AS1, AC096736.1, IFT54,
PATZ1, URI1, NSUN3, PLEK2, EBI3, PRORSD1P, FO704657.1, ECPAS, VPS13A, ENSG00000279841, PAPSS2, ENSG00000256007, OXSM, EYA3, CDA, SPI1, ODAPH, ENSG00000230310, RPA3, MINK1, NEAT1, PDCD2, LINC00276, TTK, MVB12A,
SLC9A7, RCAN1, CHCHD6, NEPRO-AS1, VRTN, SMIM1, SNORD48, TNS3, TBC1D31, JAG1, FYCO1, AZIN1, DBF4B, ENSG00000261071, AL050320.1, LOC124901355, RN7SL836P, SMCO4, THTPA, MYO18B, HSPA5-DT, MAP3K12, MAP2K3, RCC1L, TBL3,
MIR4674, MTG1, UFD1, ENSG00000220804, AMBP, LOC105376412, CDK11B, ENSG00000226553, TRIM40, LAIR1, AMBRA1, ENSG00000233246, SELENOOLP, HYAL2, TRGV7, AC027243.1, HOXC5, ABCD3, ENSG00000174495, DOCK7, ENSG00000244879, ENSG00000260430, MBNL2, AL590666.3, RNU6-927P,
SLC22A11, CYTH4, LYSMD3, MAP3K6, AP3M1, AC243773.2, LOXHD1, ENSG00000197445, USP49, ARHGAP35, ENSG00000230641, NQO1, ENSG00000238048, SCAND3, AKAP11, RN7SKP141, AC074344.2, EYA2, PIN4, HSD17B14, Z95114.4, ARHGEF28, DDX25, MAPK15, PRPF40B,
TMEM134, ESRP2, CAMK2A, MSC-AS1, TNFRSF19, Z93930.2, PMS2CL, SYNRG, GCNT2, LOC124903852, STK16, AL359710.1, FITM1, TMEM170B, RNU6-316P, AC073957.1, WIPI2, UBE2Q2P6, CBLN3, TRIM61, SNORA16B, ARL2, RAB35, PTPRN, ENSG00000225762,
AC004233.2, INPP5K, MCPH1, MAST3, RBM6, RNU4-41P, RN7SL156P, SAT1, BABAM2, ENSG00000230630, ENSG00000248682, ANKS4B, ENSG00000259712, FLT3LG, ENSG00000267750, AK3, ZRSR2, MEG3, SLC6A13, SMG5, BRD2, RAB3IL1, KNG1, UGDH, RNA5SP184,
TMEM62, TAF10, ENSG00000267002, Y_RNA, EHBP1L1, JDP2, ZNF747-DT, MYDGF, HELZ, B3GNT2, CREB3L3, SHROOM2, OXA1L-DT, CYP1A1, MIR6892, RBM17, ECI2-DT, CLDN19, AC016405.2, PALM3, LZTR1, SLC25A22, SYBU, ENSG00000235214, PIKFYVE,
TEDC2-AS1, PRXL2A, RWDD3, NTRK3, USP36, KAT2A, ENSG00000168852, ZNF563, ENSG00000217094, DHX57, RPL15, C9orf50, AC008622.2, CDKN2AIP, GET4, ZSCAN29, ENSG00000244167, DRC4, VGLL4, GCNT3, ENSG00000230185, ZNF239, AC003965.2, GUSBP5, RMDN1,
ENSG00000279799, ENSG00000237054, MTHFR, GLTPD2, RIN1, ENSG00000277737, FCHO1, ARMC8, LMX1B-DT, ARPP19, TRPC6P9, AL356309.2, AC026202.2, CMTM3, LOC105378933, AC118553.1, TMEFF2, ENSG00000260101, PPP1R12B, ENSG00000260342, MIR4515, PLAAT3, AC093904.1, ZKSCAN2, CTNNA1-AS1,
ZNF771, C1orf174, ENSG00000254406, PDK1, TSNAXIP1, NDUFA6-DT, SP100, HYI, AC008121.2, COQ5, ENSG00000225194, COX5A, AC011410.1, AL663074.1, LOC105374971, AASDH, CYP3A43, ELOVL7, MIR4268, GAS2, BMP2K, MIR378D2HG, PFKFB2, GDPD5, SVBP,
KMT5A, ENSG00000171570, NFKBID, SKA3, AC005776.2, PTPRK, GRHPR, RPL26P20, ENSG00000271991, EWSR1, SCIRT, AK7, MCU, ZNF181, ENSG00000261431, AC063976.1, ATRAID, REL-DT, GCSH, DYNLL1, HNRNPUL1, LY6K, PIM1, ENSG00000274265, SLC4A8,
SIN3B, ENSG00000267166, G3BP1, ADAMTS7P4, ENSG00000280277, LYL1, MIR6790, AC134772.1, DIP2B, BAX, AD000671.3, AAGAB, SCAANT1, NPAS1, MTX2, NPTX1, UQCRC2, BUD13-DT, C15orf62, ENSG00000279283, DCAF11, SLC8A2, TH, STOML2, TIMM23,
EI24, SLC25A4, PKIG, ENSG00000225885, ENSG00000236153, ENSG00000273654, SUOX, RAD23A, ATP1B2, AL356218.1, MPND, ZHX1, GULP1, SRARP, MIR3188, NADK, IGFBP4, MICA-AS1, CRTC2, IRF5, ZNF808, MYEF2, PGS1, SLC7A4, TGM2,
MOGS, PPP1R3E, AC104534.1, METTL23, ENSG00000258592, CTSC, AGO2, RNA5SP144, HYDIN, SCUBE3, AC069213.1, ABHD4, ZNF436-AS1, PRSS2, CCDC12, ENSG00000264920, PGD, ENSG00000277971, FZD3, SPACA6, NCALD, WDR91, AKAP2, LMF1-AS1, GTF2E2,
ENSG00000280270, SOCS3, SLC2A13, ENSG00000270708, KIAA0930, FUZ, NEU4, AC110769.2, ENSG00000235021, ZFAS1, FBXO5, CYP4F12, ADNP, GFI1, MTUS1, MDK, TARS2, SOCS6, SLAMF7, TOR1AIP1, TMEM50B, VPREB1, RNA5S12, MINDY3, METTL3,
GNB1-DT, SIVA1, DARS1-AS1, VPS25, NAA35, PDLIM4, CHRNB1, ZC3H4, ENSG00000229143, USP11, RNA5SP76, S100A4, WIPF1, PPTC7, LOC124901528, H4C16, NFIB, AL391262.1, MKLN1, LINC01134, MIR6821, FABP1, SEH1L, SEC23A, ACP5,
LINC01275, RPL23AP5, CARHSP1, RPL23AP21, PLSCR2, JMJD6, HLA-DMA, DOC2A, TMEM266, TMEM259, LAP3, ENSG00000248587, SESTD1, KIF3A, ERCC6L2-AS1, DEK, FAM220A, CTNNA1, METAP1D, UNC13B, ENSG00000273269, PHAF1, ENSG00000272081, SMG8, PSMD14-DT,
SPSB1, CTSD, LINC01082, WWC2, TEX30, FGFRL1, EGF, BDH1, ALMS1, GALNT13, SERPINB9, AC034102.3, MYBPH, ENSG00000229582, CDC42BPB, AHSA1, SNX14, SDHAP4, GAREM2, TEDC1, TMEM191C, TACC3, LGALS1, STAR, LOC101927344,
NSL1, ZMIZ1, ARHGAP12, SLC16A6, NSD2, ZFP90, GADL1, MAN2A1, CLEC16A, AP001267.1, PREB, ABHD14A, ZBTB35, AC126763.1, RNU6-249P, EIF4G1, NNMT, SLC51A, TBC1D20, FBXO41, G6PC1, MRPL37
